Organism: Rattus norvegicus
Source: Gene Ontology annotations
Aspect: biological process
Evidence codes: IBA biological aspect of ancestor; IEA electronic annotation; IMP mutant phenotype

Genes annotated directly (1):
- Fdft1: involved in, IMP PMID:16440058; IEA; IBA

Further genes annotated to more specific terms (3):
Fdps, Ggps1, Plpp6

GO term: farnesyl diphosphate metabolic process
The chemical reactions and pathways involving farnesyl diphosphate, an intermediate in carotenoid, sesquiterpene, squalene and sterol biosynthesis, as well as a substrate in protein farnesylation.
Identifier: GO:0045338
Synonyms: farnesyl diphosphate metabolism
Parent terms: is a phospholipid metabolic process; is a terpenoid metabolic process
Child terms with annotated genes: trans, trans-farnesyl diphosphate biosynthetic process (2); farnesyl diphosphate catabolic process (1)
